Gene list: PROMETHAZINE
Species: Homo sapiens
Database: Enrichr library DGIdb Drug Targets 2024
Set type: protein targets of a drug or compound
Resource: https://dgidb.org/

Genes (14):
HTT, ATXN2, DRD1, HRH1, CHRM4, CYP1A2, CYP1A1, CHRM1, CBX1, PRL, CHRM2, EHMT2, CHRM5, CHRM3
